RAB3A
Homo sapiens, Harmonizome dataset Pathway Commons Protein-Protein Interactions

RAB3A, member RAS oncogene family.  (NCBI Entrez Gene Database, 5864)

Link: http://www.ncbi.nlm.nih.gov/gene/5864
Set type: interacting protein
Association: protein-protein associations from low-throughput or high-throughput protein-protein interaction data
Measurement: association by data aggregation

Genes (114):
- TPCN1 (two pore segment channel 1)
- TRPM8 (transient receptor potential cation channel subfamily M member 8)
- RABIF (RAB interacting factor)
- RYR1 (ryanodine receptor 1)
- PPFIA3 (PPFI scaffold protein A3)
- RABGGTB (Rab geranylgeranyltransferase subunit beta)
- CACNA2D2 (calcium voltage-gated channel auxiliary subunit alpha2delta 2)
- NSF (N-ethylmaleimide sensitive factor, vesicle fusing ATPase)
- STXBP1 (syntaxin binding protein 1)
- SNCA (synuclein alpha)
- TIMP2 (TIMP metallopeptidase inhibitor 2)
- TRPC5 (transient receptor potential cation channel subfamily C member 5)
- CACNB2 (calcium voltage-gated channel auxiliary subunit beta 2)
- CNGA1 (cyclic nucleotide gated channel subunit alpha 1)
- RPH3A (rabphilin 3A)
- TRPC4AP (transient receptor potential cation channel subfamily C member 4 associated protein)
- CATSPER2 (cation channel sperm associated 2)
- CACNA1D (calcium voltage-gated channel subunit alpha1 D)
- TRPV3 (transient receptor potential cation channel subfamily V member 3)
- HTR3B (5-hydroxytryptamine receptor 3B)
- DMXL2 (Dmx like 2)
- TRPA1 (transient receptor potential cation channel subfamily A member 1)
- TRPM1 (transient receptor potential cation channel subfamily M member 1)
- PPFIA2 (PPFI scaffold protein A2)
- MCOLN2 (mucolipin TRP cation channel 2)
- PPFIA1 (PPFI scaffold protein A1)
- PPFIA4 (PPFI scaffold protein A4)
- STX1A (syntaxin 1A)
- TRPV4 (transient receptor potential cation channel subfamily V member 4)
- ITPR1 (inositol 1,4,5-trisphosphate receptor type 1)
- CACNG4 (calcium voltage-gated channel auxiliary subunit gamma 4)
- RYR2 (ryanodine receptor 2)
- SYTL4 (synaptotagmin like 4)
- TRPC4 (transient receptor potential cation channel subfamily C member 4)
- MAX (MYC associated transcriptional regulator X)
- HTR3A (5-hydroxytryptamine receptor 3A)
- TAF1 (TATA-box binding protein associated factor 1)
- ECSIT (ECSIT signaling integrator)
- ATP2B2 (ATPase plasma membrane Ca2+ transporting 2)
- TPCN2 (two pore segment channel 2)
- CPLX1 (complexin 1)
- CACNA1C (calcium voltage-gated channel subunit alpha1 C)
- RAB3IP (RAB3A interacting protein)
- SYN3 (synapsin III)
- CACNA1E (calcium voltage-gated channel subunit alpha1 E)
- MCOLN1 (mucolipin TRP cation channel 1)
- SRI (sorcin)
- CATSPERG (catsper channel auxiliary subunit gamma)
- SYN1 (synapsin I)
- CHM (CHM Rab escort protein)
- TRPC6 (transient receptor potential cation channel subfamily C member 6)
- CATSPERD (catsper channel auxiliary subunit delta)
- CLIC2 (CLIC family member 2)
- RIMS2 (regulating synaptic membrane exocytosis 2)
- RYR3 (ryanodine receptor 3)
- CACNA1A (calcium voltage-gated channel subunit alpha1 A)
- AP1M2 (adaptor related protein complex 1 subunit mu 2)
- APP (amyloid beta precursor protein)
- CACNA1B (calcium voltage-gated channel subunit alpha1 B)
- BSN (bassoon presynaptic cytomatrix protein)
- MAST1 (microtubule associated serine/threonine kinase 1)
- MCOLN3 (mucolipin TRP cation channel 3)
- ATP2B4 (ATPase plasma membrane Ca2+ transporting 4)
- ATP2B1 (ATPase plasma membrane Ca2+ transporting 1)
- ITPR3 (inositol 1,4,5-trisphosphate receptor type 3)
- TRPM7 (transient receptor potential cation channel subfamily M member 7)
- RPH3AL (rabphilin 3A like (without C2 domains))
- STIM1 (stromal interaction molecule 1)
- CATSPER1 (cation channel sperm associated 1)
- CHAT (choline O-acetyltransferase)
- CATSPER3 (cation channel sperm associated 3)
- CNGB1 (cyclic nucleotide gated channel subunit beta 1)
- ADRB2 (adrenoceptor beta 2)
- RAB3IL1 (RAB3A interacting protein like 1)
- SYN2 (synapsin II)
- TRPC7 (transient receptor potential cation channel subfamily C member 7)
- ITPR2 (inositol 1,4,5-trisphosphate receptor type 2)
- RABAC1 (Rab acceptor 1)
- P2RX1 (purinergic receptor P2X 1)
- UNC13B (unc-13 homolog B)
- TRPC1 (transient receptor potential cation channel subfamily C member 1)
- SNAP25 (synaptosome associated protein 25)
- CATSPERB (catsper channel auxiliary subunit beta)
- CHML (CHM like Rab escort protein)
- MYC (MYC proto-oncogene, bHLH transcription factor)
- ATP2B3 (ATPase plasma membrane Ca2+ transporting 3)
- TRPM6 (transient receptor potential cation channel subfamily M member 6)
- A2M (alpha-2-macroglobulin)
- CACNA2D3 (calcium voltage-gated channel auxiliary subunit alpha2delta 3)
- RIMS1 (regulating synaptic membrane exocytosis 1)
- ORAI1 (ORAI calcium release-activated calcium modulator 1)
- TRDN (triadin)
- TRPC3 (transient receptor potential cation channel subfamily C member 3)
- TRPV1 (transient receptor potential cation channel subfamily V member 1)
- CASK (calcium/calmodulin dependent serine protein kinase)
- TRPM2 (transient receptor potential cation channel subfamily M member 2)
- SYTL5 (synaptotagmin like 5)
- TRPV2 (transient receptor potential cation channel subfamily V member 2)
- TRPV5 (transient receptor potential cation channel subfamily V member 5)
- CACNB4 (calcium voltage-gated channel auxiliary subunit beta 4)
- EGFR (epidermal growth factor receptor)
- RNF32 (ring finger protein 32)
- HTR3C (5-hydroxytryptamine receptor 3C)
- TRPV6 (transient receptor potential cation channel subfamily V member 6)
- CACNB3 (calcium voltage-gated channel auxiliary subunit beta 3)
- TRPM3 (transient receptor potential cation channel subfamily M member 3)
- CATSPER4 (cation channel sperm associated 4)
- PSEN1 (presenilin 1)
- OCRL (OCRL inositol polyphosphate-5-phosphatase)
- TSPOAP1 (TSPO associated protein 1)
- CACNB1 (calcium voltage-gated channel auxiliary subunit beta 1)
- CACNG2 (calcium voltage-gated channel auxiliary subunit gamma 2)
- HTR3D (5-hydroxytryptamine receptor 3D)
- FKBP1B (FKBP prolyl isomerase 1B)
